Alport syndrome-intellectual disability-midface hypoplasia-elliptocytosis syndrome ORPHA:86818
Homo sapiens, Enrichr library Orphanet Augmented 2021

Set type: genes associated with a disease
Resource: http://www.orphadata.org/

Genes (103):
- MASTL (microtubule associated serine/threonine kinase like)
- INTS13 (integrator complex subunit 13)
- KCNE5 (potassium voltage-gated channel subfamily E regulatory subunit 5)
- AMMECR1 (AMMECR nuclear protein 1)
- SASS6 (SAS-6 centriolar assembly protein)
- UBASH3B (ubiquitin associated and SH3 domain containing B)
- C18orf54 (chromosome 18 open reading frame 54)
- NXT2 (nuclear transport factor 2 like export factor 2)
- SDHAF3 (succinate dehydrogenase complex assembly factor 3)
- C1GALT1 (core 1 synthase, glycoprotein-N-acetylgalactosamine 3-beta-galactosyltransferase 1)
- BUB1 (BUB1 mitotic checkpoint serine/threonine kinase)
- LYAR (Ly1 antibody reactive)
- MTFR2 (mitochondrial fission regulator 2)
- XRCC5 (X-ray repair cross complementing 5)
- OXSR1 (oxidative stress responsive kinase 1)
- NRAS (NRAS proto-oncogene, GTPase)
- E2F3 (E2F transcription factor 3)
- NIP7 (nucleolar pre-rRNA processing protein NIP7)
- MSN (moesin)
- TXNDC9 (thioredoxin domain containing 9)
- RP2 (RP2 activator of ARL3 GTPase)
- CENPQ (centromere protein Q)
- POLR3G (RNA polymerase III subunit G)
- NUDCD1 (NudC domain containing 1)
- NCAPG (non-SMC condensin I complex subunit G)
- CCT8 (chaperonin containing TCP1 subunit 8)
- HAUS1 (HAUS augmin like complex subunit 1)
- NIPA2 (NIPA magnesium transporter 2)
- LBR (lamin B receptor)
- PI4K2B (phosphatidylinositol 4-kinase type 2 beta)
- SPCS3 (signal peptidase complex subunit 3)
- UBLCP1 (ubiquitin like domain containing CTD phosphatase 1)
- PGM2 (phosphoglucomutase 2)
- CDCA4 (cell division cycle associated 4)
- SGO2 (shugoshin 2)
- DESI2 (desumoylating isopeptidase 2)
- LRR1 (leucine rich repeat protein 1)
- TNPO1 (transportin 1)
- FBXO30 (F-box protein 30)
- SRPK1 (SRSF protein kinase 1)
- BORA (BORA aurora kinase A activator)
- ETF1 (eukaryotic translation termination factor 1)
- AGPS (alkylglycerone phosphate synthase)
- ERI1 (exoribonuclease 1)
- TAF5 (TATA-box binding protein associated factor 5)
- CASP3 (caspase 3)
- NAA50 (N-alpha-acetyltransferase 50, NatE catalytic subunit)
- ARL6IP6 (ARF like GTPase 6 interacting protein 6)
- PLAG1 (PLAG1 zinc finger)
- NUS1 (NUS1 dehydrodolichyl diphosphate synthase subunit)
- ZWILCH (zwilch kinetochore protein)
- MZT1 (mitotic spindle organizing protein 1)
- DDIAS (DNA damage induced apoptosis suppressor)
- XRN2 (5'-3' exoribonuclease 2)
- NOC3L (NOC3 like DNA replication regulator)
- POLR1F (RNA polymerase I subunit F)
- MAK16 (MAK16 homolog)
- ACTR2 (actin related protein 2)
- NANP (N-acetylneuraminic acid phosphatase)
- SMNDC1 (survival motor neuron domain containing 1)
- CDC123 (cell division cycle 123)
- STARD4 (StAR related lipid transfer domain containing 4)
- ACTR3 (actin related protein 3)
- HAUS6 (HAUS augmin like complex subunit 6)
- GTF2F2 (general transcription factor IIF subunit 2)
- CIP2A (cellular inhibitor of PP2A)
- TMA16 (translation machinery associated 16 homolog)
- CAPZA1 (capping actin protein of muscle Z-line subunit alpha 1)
- ABCE1 (ATP binding cassette subfamily E member 1)
- DDX21 (DExD-box helicase 21)
- RAD51AP1 (RAD51 associated protein 1)
- ZNF281 (zinc finger protein 281)
- CDK6 (cyclin dependent kinase 6)
- MOSPD1 (motile sperm domain containing 1)
- RECQL (RecQ like helicase)
- BCAT1 (branched chain amino acid transaminase 1)
- FBXO5 (F-box protein 5)
- XRCC4 (X-ray repair cross complementing 4)
- GOLT1B (golgi transport 1B)
- SPDL1 (spindle apparatus coiled-coil protein 1)
- ADSS2 (adenylosuccinate synthase 2)
- TMX1 (thioredoxin related transmembrane protein 1)
- CORO1C (coronin 1C)
- WDHD1 (WD repeat and HMG-box DNA binding protein 1)
- CPSF3 (cleavage and polyadenylation specific factor 3)
- CLP1 (cleavage factor polyribonucleotide kinase subunit 1)
- PMAIP1 (phorbol-12-myristate-13-acetate-induced protein 1)
- EXOSC9 (exosome component 9)
- IGF2BP3 (insulin like growth factor 2 mRNA binding protein 3)
- LRRC40 (leucine rich repeat containing 40)
- MICB (MHC class I polypeptide-related sequence B)
- IKBIP (IKBKB interacting protein)
- WDCP (WD repeat and coiled coil containing)
- CBFB (core-binding factor subunit beta)
- MCMBP (minichromosome maintenance complex binding protein)
- SLC71A2 (solute carrier family 71 member 2)
- C4orf46 (chromosome 4 open reading frame 46)
- ACSL4 (acyl-CoA synthetase long chain family member 4)
- KPNA3 (karyopherin subunit alpha 3)
- HYCC1 (hyccin PI4KA lipid kinase complex subunit 1)
- OBI1 (ORC ubiquitin ligase 1)
- CKAP2 (cytoskeleton associated protein 2)
- MAPRE1 (microtubule associated protein RP/EB family member 1)
